# ATF4-CREB1 transcription factor complex

Organism: Bos taurus
Source: Gene Ontology annotations
Aspect: cellular component
Evidence codes: IBA biological aspect of ancestor

Transcription factor complex consisting of ATF4 and CREB1 subunits that is capable of binding to cAMP response element (CRE) (consensus: 5'-GTGACGT[AC][AG]-3') as part of the positive regulation of transcription. Regulatory targets include the GRP78 (HSPA5) promoter in humans, whose activation by this complex is part of the ER stress response pathway.

Genes annotated directly: part of, IBA (4):
- ATF1 (activating transcription factor 1)
- ATF4 (activating transcription factor 4)
- CREB1 (cAMP responsive element binding protein 1)
- CREM (cAMP responsive element modulator)

Identifier: GO:1990589
Parent terms: is a RNA polymerase II transcription regulator complex
